Disease: mitochondrial DNA depletion syndrome 20
Species: Caenorhabditis elegans
Database: Alliance of Genome Resources disease annotations
Description: A mitochondrial DNA depletion syndrome characterized by variable neurogastrointestinal encephalopathy including severe gastrointestinal dysmotility, neurogenic bladder, muscle weakness and atrophy, headaches, stroke-like episodes, seizures, pyramidal signs, and learning difficulties or cognitive decline that has material basis in compound heterozygous mutation in the LIG3 gene on chromosome 17q12.
Identifier: DOID:0070451
Synonyms: LIG3-RELATED CONDITION; mitochondrial DNA depletion syndrome 20 (MNGIE type); mitochondrial neurogastrointestinal encephalomyopathy syndrome, LIG3-related; MTDPS20
Parent terms: is a autosomal recessive disease; is a mitochondrial DNA depletion syndrome; is a Mitochondrial DNA Depletion Syndrome, MNGIE Type
Evidence codes: IEA electronic annotation

Associated genes (2):
- Y73B6BL.14 (DNA ligase ATP-dependent N-terminal domain-containing protein): implicated via orthology, IEA based on LIG3 (Hsa)
- K07C5.3 (PARP-type domain-containing protein): implicated via orthology, IEA based on LIG3 (Hsa)
